Gene list: Krabbe disease
Species: Homo sapiens
Database: Enrichr library Jensen DISEASES
Set type: genes associated with a disease
Resource: http://diseases.jensenlab.org/

Genes (10):
PTGDS MBP PSAP GALC UGT8 PEX5 HEXA GAA GLB1 ARSA
